Organism: Macaca mulatta
Source: Gene Ontology annotations
Aspect: molecular function
Evidence codes: IEA electronic annotation

Genes annotated directly (1):
- HSD17B10: enables, IEA

GO term: 3-hydroxy-2-methylbutyryl-CoA dehydrogenase activity
Catalysis of the reaction: NAD+ + 2-methyl-3-hydroxybutyryl-CoA = NADH + H+ + 2-methylaceto-acetyl-CoA.
Identifier: GO:0047015
Parent terms: is a oxidoreductase activity, acting on the CH-OH group of donors, NAD or NADP as acceptor
